Cell type: Endometrial stem cell, Endometrium, Endometrial Cancer
Species: Homo sapiens
Database: CellMarker 2.0
Cell Ontology: CL:0000034
Papers: Increased expression of importin13 in endometriosis and endometrial carcinoma. Medical science monitor : international medical journal of experimental and 2012 (PMID 22648251)
Tissue: Endometrium
Condition: Endometrial Cancer

Marker genes (1):
- IPO13 (importin 13): experiment (PMID 22648251)
